Organism: Homo sapiens
Source: ChEA3 tissue library, liver
Content: genes co-expressed with the factor in samples of this tissue

Co-expressed genes (300):
CTD-2027G2.1, SRIP2, RP11-441A11.1, RP11-397E7.2, RPL39P, RP11-328L11.1, CH17-262O2.2, AC016716.1, RP11-419M24.5, AC010894.4, HMGN2P18, RPS26P54, KIR2DS2, RP11-244N20.7, RP11-632K20.8, RP11-587P21.1, MRGPRX2, LSM3P2, PTBP1P, RP3-418A9.3, SNRPGP10, RP11-270C12.3, TRGV5P, LSM3P3, NDUFA5P11,
CDC42P5, TMEM256P2, RANP6, TRAJ33, LIM2, TXNP4, TRDJ3, RP11-807C20.2, RP11-578F21.10, RP11-62C3.8, RP11-42D20.1, RPS3AP35, RP11-567G24.1, RP11-154D3.1, RPL21P39, CKS1BP6, VN1R82P, HNRNPA1P67, AC007318.5, NT5CP2, EIF4A2P1, CX3CR1, RP11-336N8.3, HNRNPA3P15, BRD9P2,
VN2R19P, AC026271.5, AC005838.2, ITGB7, H2AZP3, PPIAP2, MTCO2P2, HCG4P3, RP1-190J20.2, AC090154.1, RPS26P28, AC068522.4, GZMM, RP3-522P13.1, RP11-175P19.2, RP11-274E7.2, CTD-2012J19.2, RP11-345J4.6, RPL21P131, RPL21P18, RP11-771F20.1, EFL1P1, RP11-367G18.2, EGLN3P1, DPPA5P4,
KRT2, RPS15AP1, AC243756.1, DPH3P1, RP11-745A24.1, DAP3P2, JAKMIP1, GZMH, MIXL1, NKG7, XRCC6P2, KRT8P34, PMS2P11, AC027612.3, CH17-8C20.5, TNFRSF4, USP41P, TRGC1, GZMA, AC000041.8, ACTG1P24, RP11-217O12.1, GPR25, HAVCR2, FCRL6,
RP11-618P13.1, KIR2DP1, HIGD1C, LCP1, TRDC, COX7CP1, C4orf50, CD247, KLRG1, CCL4L2, RP11-92K2.2, KIR2DS5, FGFBP2, PLAC8, AL031664.1, RP11-182I10.2, CORO1A, RP11-402J7.2, HAUS6P1, CCL4, SERINC4, MTCYBP3, CD300A, AC008850.3, TBX21,
RP11-277P12.6, AC016577.1, SLAMF7, PIGY, AC079250.1, ACTBP1, HOPX, SEPTIN1, C1DP1, TRGV5, SLC36A3, SNX19P2, AMZ2P2, CHCHD2P6, ARHGEF3, ACTR3, CTD-3105H18.16, BIN2P1, TKTL1, LL22NC03-24A12.9, PRSS30P, MSNP1, KRT73, PRDM13, RP4-742C19.12,
IL2RG, HNRNPA3P2, GNG2, DND1P1, TRGV8, UBBP2, AC138517.6, NCR1, LRRC43, RP11-79D8.2, JAK1, CCND3, GNLY, TRGV7, KRT72, CTB-159G17.3, RP5-1059H15.1, CST7, RP11-734J24.1, ITGAL, APOBEC3G, ITGB2, KLRK1, CDK5R1, CTSW,
IL2RB, TRBJ1-5, PTPRCAP, AL513412.1, S1PR5, IL18RAP, ARHGAP30, GLIPR2, PLA2G12AP1, FCRL3, TIGIT, AC011530.4, AC091492.2, ST8SIA4, PTPN6, RP11-296O14.2, TRAF3IP3, TNFRSF18, TBC1D10C, PRF1, RAC2, SLC15A4, AC084219.2, PTGDR, PRKCH,
DLL3, PRMT8, CH17-12M21.1, DPRXP4, KB-1027C11.4, KIR2DS1, GNPTAB, RP11-383F6.1, C19orf84, AL645728.1, SH2D1B, KLRF1, RASAL3, RP11-183G22.1, ARL4C, PTGER4, TXK, PPP3CC, CD53, RP11-231P20.6, CD244, HCST, LINGO2, RP1-309K20.6, CALHM2,
TCEA1P4, MYO1F, H4C12, RPS3AP34, RP11-162A12.3, LAT2, MTND4P11, EFHD2, PVRIG, ZAP70, USP28, GIMAP7, EEF1A1P24, APOBEC3C, RASSF5, ITPRIPL1, IL16, HLA-C, IFITM1, TAF1L, DENND2D, GBP5, PTPN22, TMC8, CCR9,
HSH2D, GZMB, FAM209A, KLRD1, PTPRC, AC013264.1, SNX20, TRBC2, ITK, GPR174, NAP1L6P, RP11-234A1.1, INPP4A, ASB14, PPM1M, OR52N4, KLF2P4, RP11-686D22.10, LSP1, RASSF1, RP11-393I2.2, PHC1P1, TRGC2, CTC-432M15.3, FGR,
LAX1, CYRIB, HLA-E, ARF6, TSEN54, SYTL3, COLQ, GPR68, TMEM229B, PTK2B, SIGLEC17P, CACNA2D2, ABI3, CYTIP, C20orf144, CD8B2, CTRL, ADRB2, CNOT8, LCK, GRK6, FTH1P1, RP11-89K11.1, PHB1P9, DSTNP1

Transcription factor: GSC (goosecoid homeobox)
